Organism: Mus musculus
Source: Rat Genome Database disease ontology annotations
Evidence codes: IEP expression pattern; IMP mutant phenotype; ISO sequence orthology

Genes annotated directly (27):
- Acp5 (acid phosphatase 5, tartrate resistant): ISO PMID:19736603
- Ar (androgen receptor): ISO PMID:12593895
- Bmp15 (bone morphogenetic protein 15): susceptibility, ISO PMID:22335445
- Cat (catalase): ISO from CTD PMID:17227729
- Col1a1 (collagen, type I, alpha 1): ISO from ClinVar PMID:12590186
- Col1a2 (collagen, type I, alpha 2): ISO from ClinVar PMID:21520333
- Cyp19a1 (cytochrome P450, family 19, subfamily a, polypeptide 1): ISO PMID:17118999
- Esr1 (estrogen receptor 1 (alpha)): susceptibility, ISO PMID:16972020 | treatment, ISO PMID:16604479
- Esr2 (estrogen receptor 2 (beta)): susceptibility, ISO PMID:16777502; ISO PMID:17945165; ISO PMID:22335445
- Fdps (farnesyl diphosphate synthetase): ISO from CTD PMID:31774873
- Fgf23 (fibroblast growth factor 23): ISO PMID:24101107
- Hif1a (hypoxia inducible factor 1, alpha subunit): IMP PMID:18067744 | treatment, ISO PMID:24023068
- Igf1 (insulin-like growth factor 1): ISO PMID:11063288
- Igf2 (insulin-like growth factor 2): treatment, ISO PMID:16753016
- Il1b (interleukin 1 beta): ISO from CTD PMID:9032749
- Il6 (interleukin 6): ISO from CTD PMID:9032749
- Il7 (interleukin 7): treatment, IEP PMID:23662133
- Lrp5 (low density lipoprotein receptor-related protein 5): ISO from ClinVar
- Nfatc1 (nuclear factor of activated T cells, cytoplasmic, calcineurin dependent 1): treatment, ISO PMID:31399090
- Nrip1 (nuclear receptor interacting protein 1): susceptibility, ISO PMID:22335445
- Pls3 (plastin 3 (T-isoform)): ISO from ClinVar PMID:25741868
- Ptger4 (prostaglandin E receptor 4 (subtype EP4)): treatment, ISO PMID:11917107
- Pth (parathyroid hormone): ISO from CTD PMID:20567999
- Ptk2b (PTK2 protein tyrosine kinase 2 beta): ISO PMID:17537919
- Tgfb1 (transforming growth factor, beta 1): ISO from CTD PMID:10750555
- Tnf (tumor necrosis factor): ISO from CTD PMID:9032749
- Vdr (vitamin D (1,25-dihydroxyvitamin D3) receptor): ISO from GAD PMID:15118671 | treatment, ISO PMID:16604479

Disease: Postmenopausal Osteoporosis
Metabolic disorder associated with fractures of the femoral neck, vertebrae, and distal forearm. It occurs commonly in women within 15-20 years after menopause, and is caused by factors associated with menopause including estrogen deficiency.
Identifier: DOID:9004914
Synonyms: perimenopausal bone loss; perimenopausal bone losses; Postmenopausal Bone Loss; Postmenopausal Bone Losses; Post-Menopausal Osteoporoses; postmenopausal osteoporoses
Parent terms: is a osteoporosis
